Organism: Homo sapiens
Source: Alliance of Genome Resources disease annotations
Evidence codes: IAGP association of genotype and phenotype

Associated genes (1):
- CDH2 (cadherin 2): implicated, IAGP

Disease: agenesis of corpus callosum, cardiac, ocular, and genital syndrome
A syndrome that is characterized by global developmental delay and/or intellectual disability, corpus callosum agenesis or hypoplasia, craniofacial dysmorphisms, and ocular, cardiac, and genital anomalies and that has material basis in heterozygous mutation in the CDH2 gene on chromosome 18q12.
Identifier: DOID:0080948
Synonyms: ACOGS
Parent terms: is a heart disease; is a reproductive system disease; is a syndrome; is a eye disease; is a Agenesis of Corpus Callosum
